# tRNA (m2G10) methyltransferase complex

Organism: Caenorhabditis elegans
Source: Gene Ontology annotations
Aspect: cellular component
Evidence codes: IBA biological aspect of ancestor

A protein complex required for the methylation of the guanosine nucleotide at position 10 (m2G10) in tRNA. In S. cerevisiae, this complex consists of at least two subunits, Trm11p and Trm112p.

Genes annotated directly (1):
- C04H5.1 (Multifunctional methyltransferase subunit TRM112-like protein): part of, IBA

Identifier: GO:0043528
Parent terms: is a tRNA methyltransferase complex
